Disease: dermatomyositis
Species: Homo sapiens
Database: Rat Genome Database disease ontology annotations
Description: A myositis that results in inflammation located in muscle or located in skin where a skin rash is often seen prior to the onset of muscle weakness. The disease may result from either a viral infection or an autoimmune reaction.
Identifier: DOID:10223
Synonyms: dermatopolymyositis; polymyositis-dermatomyositis; polymyositis with skin involvement
Parent terms: is a polymyositis; is a skin disease; is a connective tissue disease
Child terms with annotated genes: panniculitis (14); Amyopathic Dermatomyositis (1)
Evidence codes: EXP inferred from experiment; IAGP association of genotype and phenotype; IDA direct assay; IEP expression pattern; ISO sequence orthology; ISS sequence or structural similarity

Genes annotated directly (28):
- ANGPTL2 (angiopoietin like 2): ISS from MouseDO
- C2 (complement C2): EXP from CTD PMID:3501473
- C9 (complement C9): EXP from CTD PMID:11359403
- CCR2 (C-C motif chemokine receptor 2): IEP PMID:15772970
- CD36 (CD36 molecule (CD36 blood group)): IEP PMID:17572512
- CD40 (CD40 molecule): IEP PMID:18050371
- CD40LG (CD40 ligand): IEP PMID:18050371
- CX3CL1 (C-X3-C motif chemokine ligand 1): IEP PMID:22394569
- FAS (Fas cell surface death receptor): IEP PMID:9182923
- HGF (hepatocyte growth factor): disease progression, IEP PMID:8952317
- HLA-B (major histocompatibility complex, class I, B): EXP from CTD PMID:3501473
- IFNG (interferon gamma): IEP PMID:19953283
- IL18 (interleukin 18): IEP PMID:20601655
- IL1A (interleukin 1 alpha): EXP from CTD PMID:19035492
- IL1B (interleukin 1 beta): EXP from CTD PMID:19035492
- IL4 (interleukin 4): IEP PMID:19953283
- MBL2 (mannose binding lectin 2): susceptibility, IAGP PMID:12485445
- MMP1 (matrix metallopeptidase 1): ISO PMID:11157561
- MMP9 (matrix metallopeptidase 9): IEP PMID:11157561
- PMS1 (PMS1 homolog 1, mismatch repair system component): IDA PMID:15856462
- ROBO1 (roundabout guidance receptor 1): IEP PMID:32213157
- SLIT2 (slit guidance ligand 2): IEP PMID:32213157
- STAT4 (signal transducer and activator of transcription 4): IAGP PMID:22402141
- THBD (thrombomodulin): IEP PMID:17899683
- TLR2 (toll like receptor 2): IEP PMID:19953283
- TLR4 (toll like receptor 4): IEP PMID:19953283
- TLR9 (toll like receptor 9): IEP PMID:19953283
- TNF (tumor necrosis factor): EXP from CTD PMID:19035492

Further genes annotated to more specific terms (13):
C3 CFB DOCK11 GSTM1 HAVCR2 HLA-DQA1 IKBKG LTA OTULIN PSMB8 SERPINA1 TNFRSF13B VDR
